Organism: Homo sapiens
Source: Harmonizome dataset NURSA Protein Complexes
Set type: protein complex
Association: protein-protein complex associations by identification of protein in complex recovered using IP-MS
Measurement: protein complex by immuno-precipitation followed by mass spectrometry

Genes (267):
ACTA1 ACTB ACTC1 ACTN4 AFAP1 AFG3L2 AHNAK ALDOA ALYREF ANXA2 ANXA5 API5 ARHGEF2 ATE1 BABAM1 C12orf43 C4B CAD CCAR1 CCAR2 CCT2 CCT3 CCT4 CCT5 CCT8
CDC5L CDKL1 CLIC1 CLTC CPSF1 CSE1L CSTA CUL5 DARS1 DCD DDB1 DDX17 DDX18 DDX21 DDX23 DDX27 DDX39A DDX3X DDX5 DDX51 DHX15 DHX9 DIDO1 DKC1 DNM1L
DSG1 DSP DYNC1H1 EEF1A1 EEF1A2 EEF1B2P3 EEF1D EEF2 EIF4A1 ELAVL1 ELOB ENO1 EPRS1 ETFDH EXOSC4 EXOSC6 FASN FBL FLG2 FLNA FLNC FUBP3 GAPDH GAR1 GCN1
GLYR1 GPI GTF2H4 GTF2I H2BC3 HCFC1 HMGB1P10 HNRNPA0 HNRNPA1 HNRNPAB HNRNPK HNRNPM HNRNPU HRNR HSD17B4 HSP90AA1 HSP90AB1 HSP90B1 HSPA1A HSPA1B HSPA1L HSPA2 HSPA4 HSPA5 HSPA6
HSPA8 HSPA9 HSPB1 IARS1 IQGAP1 JAKMIP2 KHSRP KPNA1 KPNA2 KPNB1 LARS1 LDHA LDHB LIMA1 LMNA LRR1 LYZ MAD1L1 MAP7 MATR3 MDC1 MKI67 MTA2 MTHFR MTRES1
MYH10 MYH9 MYL6 NAT10 NDRG1 NMNAT1 NOLC1 NONO NOP2 NOP56 NOP58 NPM1 NUCLEOLIN NUMA1 PBRM1 PCBP1 PCBP2 PCMT1 PCMTD1 PCMTD2 PDCD10 PDZD2 PEBP1 PFN1 PGAM1
PHGDH PLEKHM1 POLDIP3 POLR1A POLR1B POLR1C POLR1E POLR1F POLR2E PPP1CB PPP1CC PRDX1 PRDX2 PRKD1 PRKD2 PRKD3 PRPF8 PRRC2A PSME1 PSME2 PTBP1 PWP2 QARS RAB10 RAB5C
RAN RANGAP1 RARS1 RBBP7 RBM15 RBM28 RBM39 RBMX RFC1 RFC2 RFC3 RFC4 RFC5 RNFT2 RPA1 RPL10A RPL11 RPL13 RPL14 RPL7 RPL7A RPL8 RPLP0 RPLP2 RPS27A
RPS3 RPS4X RPS8 RRP1 RRP1B RUVBL1 RUVBL2 S100A7A SAFB SAP30 SF3B2 SFPQ SLTM SMARCA5 SMARCC2 SMARCE1 SNRNP200 SOD1 SPACA7 SPTAN1 SPTBN1 STIP1 SYNCRIP SYNE1 SYNE2
TAF6 TBL3 TCOF1 TKT TMPO TOP1 TOP2A TOP2B TPI1 TPM1 TPM3 TPR TRIM21 TRIP12 TRIP13 TUBA1B TUBA1C TUBA3E TUBB TUBB2A TUBB4B TUBB6 TUBB7P U2AF1 UBA1
UBA52 UBQLN1 UGT1A3 URB1 UTP18 VIM VIRMA WDR3 WDR36 WRNIP1 WTAP YWHAB YWHAE YWHAG YWHAQ YWHAZ ZC3H13

Gene list: BL844 (PRKD2)
